mRNA polyadenylation (GO:0006378)
Rattus norvegicus, miEAA, GO Annotations indirect mature

microRNAs (1):
rno-miR-195-5p
